Disease: GM2 gangliosidosis, AB variant
Species: Mus musculus
Database: Alliance of Genome Resources disease annotations
Description: A GM2 gangliosidosis that is characterized by normal hexosaminidase A (HEXA) and hexosaminidase B (HEXB) but the inability to form a functional GM2 activator complex.
Identifier: DOID:4795
Synonyms: Activator Deficiency GM2 Gangliosidosis; Activator Deficient Tay Sachs Disease; Activator-Deficient Tay-Sachs Diseases; Gangliosidosis GM2, Type AB; GM2 Activator Deficiencies; GM2 activator deficiency
Parent terms: is a Tay-Sachs disease
Evidence codes: IEA electronic annotation; TAS traceable author statement

Associated genes (1):
- Gm2a (GM2 ganglioside activator protein): implicated, TAS (Gm2a<tm1Rlp>) PMID:9223328 | implicated via orthology, IEA based on GM2A (Hsa)
